Organism: Rattus norvegicus
Source: Gene Ontology annotations
Aspect: biological process
Evidence codes: IBA biological aspect of ancestor; IDA direct assay; IEA electronic annotation; ISO sequence orthology; TAS traceable author statement

Genes annotated directly (4):
- Ckb (creatine kinase B): involved in, IEA; IBA; ISO
- Ckmt2 (creatine kinase, mitochondrial 2): involved in, IEA; IBA
- Ckm (creatine kinase, M-type): acts upstream of or within, ISO | involved in, IDA PMID:12069495; TAS PMID:6209281; IEA; IBA
- Ckmt1 (creatine kinase, mitochondrial 1): involved in, IEA; IBA

GO term: phosphocreatine biosynthetic process
The chemical reactions and pathways resulting in the formation of phosphocreatine, a phosphagen of creatine which is synthesized and broken down by creatine phosphokinase.
Identifier: GO:0046314
Synonyms: phosphocreatine anabolism; phosphocreatine biosynthesis; phosphocreatine formation; phosphocreatine synthesis
Parent terms: is a phosphocreatine metabolic process; is a phosphagen biosynthetic process
